Organism: Homo sapiens
Source: DSigDB
Evidence: text mining of abstracts

Genes named with it (2):
- AWAT2 (acyl-CoA wax alcohol acyltransferase 2): PMID 20888776, 23041260, 21546528, 25020863, 20547706
- LOX (lysyl oxidase): PMID 24174572, 19895920, 20179655, 20888776, 23041260, 20460108

Compound: 3-aminopropionitrile
